GO term: mitochondrial electron transport, cytochrome c to oxygen
Species: Xenopus laevis
Database: Gene Ontology annotations
Description: The transfer of electrons from cytochrome c to oxygen that occurs during oxidative phosphorylation, mediated by the multisubunit enzyme known as complex IV.
Identifier: GO:0006123
Parent terms: is a aerobic electron transport chain; part of mitochondrial ATP synthesis coupled electron transport
Aspect: biological process
Evidence codes: IEA electronic annotation

Genes annotated directly: acts upstream of or within, IEA (17):
- cox4i1.S (cytochrome c oxidase subunit IV isoform 1 S homeolog)
- cox4i2.L (cytochrome c oxidase subunit 4I2 L homeolog)
- cox4i2.S (cytochrome c oxidase subunit 4I2 S homeolog)
- cox5a.L (cytochrome c oxidase subunit Va L homeolog)
- cox5a.S (cytochrome c oxidase subunit Va S homeolog)
- cox5b.2.L (cytochrome c oxidase subunit Vb, gene 2 L homeolog)
- cox5b.L (cytochrome c oxidase subunit Vb, gene 1 L homeolog)
- cox5b.S (cytochrome c oxidase subunit Vb, gene 1 S homeolog)
- cox6c.L (cytochrome c oxidase subunit VIc L homeolog)
- cox6c.S (cytochrome c oxidase subunit VIc S homeolog)
- cox7a2.L (cytochrome c oxidase subunit 7A2 L homeolog)
- cox7a2.S (cytochrome c oxidase subunit 7A2 S homeolog)
- cox7a2l.L (cytochrome c oxidase subunit VIIa polypeptide 2 like L homeolog)
- cox7b.L (cytochrome c oxidase subunit VIIb L homeolog)
- cox7b.S (cytochrome c oxidase subunit VIIb S homeolog)
- cox7c.L (cytochrome c oxidase subunit VIIc L homeolog)
- cox7c.S (cytochrome c oxidase subunit VIIc S homeolog)
